# Fetal Development-L1-Oligodendrocytes

Organism: Homo sapiens
Source: Enrichr library Azimuth 2023
Set type: marker genes of a cell type
Resource: https://azimuth.hubmapconsortium.org/

Genes (9):
LHFPL3, LRP1B, OPCML, CSMD1, PTPRZ1, PCDH15, KCND2, LRRC4C, CADM2
